Organism: Homo sapiens
Source: Rat Genome Database disease ontology annotations
Evidence codes: IAGP association of genotype and phenotype

Genes annotated directly (1):
- BRWD1 (bromodomain and WD repeat domain containing 1): IAGP from ClinVar; IAGP from OMIM; IAGP from ClinVar PMID:25741868

Disease: primary ciliary dyskinesia 51
A primary ciliary dyskinesia characterized by male infertility with markedly reduced progressive motility and multiple morphologic abnormalities of the flagella, chronic rhinosinusitis and bronchitis, and recurrent upper and lower respiratory infections that has material basis in homozygous or compound heterozygous mutation in the BRWD1 gene on chromosome 21q22. Situs abnormalities have been reported.
Identifier: DOID:0070764
Synonyms: BRWD1-related condition; CILD51
Parent terms: is a autosomal recessive disease; is a primary ciliary dyskinesia
